S-methyl-5-thioribose-1-phosphate isomerase activity
Arabidopsis thaliana, Gene Ontology annotations

Catalysis of the reaction: S-methyl-5-thio-alpha-D-ribose 1-phosphate = S-methyl-5-thio-D-ribulose 1-phosphate.

Identifier: GO:0046523
Synonyms: 5-methylthioribose-1-phosphate isomerase activity
Parent terms: is a intramolecular oxidoreductase activity, interconverting aldoses and ketoses
Aspect: molecular function
Evidence codes: IBA biological aspect of ancestor; IEA electronic annotation

Genes annotated directly (1):
- AT2G05830 (NagB/RpiA/CoA transferase-like superfamily protein): enables, IEA; IBA
